Cell type: Myeloid progenitor (MOP), bonemarrow pelvis
Species: Homo sapiens
Database: Human Reference Atlas ASCT+B tables
Located in: Bone marrow
Organ: bonemarrow pelvis

Gene markers (4):
- IRF8 (interferon regulatory factor 8)
- SPI1 (Spi-1 proto-oncogene)
- CEBPB (CCAAT enhancer binding protein beta)
- KLF4 (KLF transcription factor 4)

Protein markers (11):
CD10- CD123lo CD135+ CD19- CD3- CD34+ CD38+ CD45RA+ CD56- CD64hi CLEC12Ahi
